Organism: Homo sapiens
Source: Harmonizome dataset Rummagene Transcription Factor Associations 2026
Set type: transcription factor
Association: gene-transcription factor associations from automated text-mining of biomedical literature
Measurement: association by text-mining

Genes (85):
BLOC1S5, BLTP1, CHD3, GDI2, GFI1, GFI1B, GNA12, GNA13, GNAI1, GNAI2, GNAQ, GNAZ, GNB2, GNB3, GNE, GNG11, GNG12, GNG13, GNG5, GP1BA, GP1BB, GP5, GP9, GRAP2, GRB2,
GRK5, GRK6, GUCY1A1, GUCY1B1, HOOK3, HOXA11, HPS1, HTR2A, INPP5D, ITGA2B, ITGA5, ITGB1, ITGB3, ITPR1, LAIR1, LPAR1, LRG1, LTBP1, LY6G6F, LYN, MAP2K2, MAP2K4, MAP3K9, MAPK1, MAPK13,
MAPK14, MAPK8, MECOM, MLH1, MLPH, MMP17, MNX1, MPL, MRPS34, MRTFA, MUC16, MUC2, MYB, MYH10, MYH13, MYH9, MYL9, MYLK, MYLK2, MYO18B, MYO3A, MYO5A, MYO5B, NAPA, NAPG,
NBEA, NBEAL2, NFE2, NIPSNAP3A, NOX1, NRG3, NSF, NXF1, P2RX1, USF3

Gene set: PMC11637729-BJH-205-2450-s001.docx-0-GATA2_GATA2
Study: PMC11637729
